Organism: Macaca mulatta
Source: Gene Ontology annotations
Aspect: biological process
Evidence codes: IBA biological aspect of ancestor; IEA electronic annotation

Genes annotated directly (4):
- PEX13 (peroxisomal biogenesis factor 13): involved in, IEA; IBA
- PEX5 (peroxisomal biogenesis factor 5): involved in, IEA
- PEX5L (peroxisomal biogenesis factor 5 like): involved in, IBA
- PEX14 (peroxisomal biogenesis factor 14): involved in, IEA; IBA

GO term: protein import into peroxisome matrix, docking
The process in which a complex formed of a peroxisome targeting sequence (PTS) receptor bound to a PTS-bearing protein docks with translocation machinery in the peroxisomal membrane.
Identifier: GO:0016560
Synonyms: peroxisome matrix protein import, docking; protein docking during peroxisome matrix protein import; protein docking during protein import into peroxisome matrix; protein docking during protein transport into peroxisome matrix; protein transport into peroxisome matrix, docking
Parent terms: is a intracellular protein localization; part of protein import into peroxisome matrix
